Gene set: TG(20:2n6/22:1(13Z)/20:5(5Z,8Z,11Z,14Z,17Z))
Species: Homo sapiens
Database: Harmonizome dataset HMDB Metabolites of Enzymes
Link: http://www.hmdb.ca/metabolites/HMDB53442
Set type: metabolite
Association: protein-metabolite associations by manual literature curation
Measurement: association by literature curation

Genes (34):
CPT2 CETP MOGAT2 CEL APOA4 LIPA DGAT2 CPT1A MTTP APOE MOGAT3 LIPE DGAT1 CPT1B PNLIP APOC3 MGLL APOB LIPG LIPC PNLIPRP1 MOGAT1 APOA5 CES1 LIPF
SLC27A1 PNLIPRP2 CD36 APOA1 LPL PNPLA4 P4HB PLB1 PNPLA3
